# Acyl-coa binding domain-containing proteins (ACBP)

Organism: Drosophila melanogaster
Source: FlyBase gene groups

Members (9):
- CG8814 (uncharacterized protein)
- Acbp4 (Acyl-CoA binding protein 4)
- Acbp6 (Acyl-CoA binding protein 6)
- CG14232 (uncharacterized protein)
- Acbp2 (Acyl-CoA binding protein 2)
- Acbp3 (Acyl-CoA binding protein 3)
- Acbp5 (Acyl-CoA binding protein 5)
- anox (anorexia)
- Acbp1 (Acyl-CoA binding protein 1)

Identifier: FBgg0000962
